Organism: Homo sapiens
Source: Probes & Drugs

Targets (6):
- MAPK14 (mitogen-activated protein kinase 14): biochemical pActivity 6.75
- MAPK9 (mitogen-activated protein kinase 9): biochemical pActivity 6.89
- MAPK11 (mitogen-activated protein kinase 11): biochemical pActivity 6.75
- MAPK12 (mitogen-activated protein kinase 12): biochemical pActivity 6.75
- RAF1 (Raf-1 proto-oncogene, serine/threonine kinase): biochemical pActivity 6.42
- MAPK13 (mitogen-activated protein kinase 13): biochemical pActivity 6.75

Compound: PD119426
